Organism: Homo sapiens
Source: Enrichr library Virus-Host PPI P-HIPSTer 2020
Set type: human proteins that interact, or are predicted to interact, with a virus or viral protein
Resource: http://phipster.org/

Genes (26):
- AK7 (adenylate kinase 7)
- APP (amyloid beta precursor protein)
- ATM (ATM serine/threonine kinase)
- BAG3 (BAG cochaperone 3)
- BAIAP2 (BAR/IMD domain containing adaptor protein 2)
- CTNNB1 (catenin beta 1)
- CUL1 (cullin 1)
- CUL3 (cullin 3)
- EP300 (EP300 lysine acetyltransferase)
- ESR1 (estrogen receptor 1)
- FAR2 (fatty acyl-CoA reductase 2)
- GFUS (GDP-L-fucose synthase)
- GMDS (GDP-mannose 4,6-dehydratase)
- GRB2 (growth factor receptor bound protein 2)
- HSD17B10 (hydroxysteroid 17-beta dehydrogenase 10)
- HSD17B6 (hydroxysteroid 17-beta dehydrogenase 6)
- HSD3B1 (hydroxy-delta-5-steroid dehydrogenase, 3 beta- and steroid delta-isomerase 1)
- HSD3B2 (hydroxy-delta-5-steroid dehydrogenase, 3 beta- and steroid delta-isomerase 2)
- PSMD4 (proteasome 26S subunit ubiquitin receptor, non-ATPase 4)
- SCCPDH (saccharopine dehydrogenase (putative))
- SDR42E1 (short chain dehydrogenase/reductase family 42E, member 1)
- SRC (SRC proto-oncogene, non-receptor tyrosine kinase)
- STAT1 (signal transducer and activator of transcription 1)
- STAT3 (signal transducer and activator of transcription 3)
- TERF1 (telomeric repeat binding factor 1)
- TERF2 (telomeric repeat binding factor 2)

Gene set: Variola virus hypothetical protein (gene: A49L)
